Organism: Homo sapiens
Source: Harmonizome
Sets of proteins targeted by drugs by data aggregation

## SAGE-718
Genes: GRIN2A, GRIN2B

## ALPRENOLOL HYDROCHLORIDE
Genes: KCNH2

## CEP-5214
Genes: FLT4, FLT1, KDR

## ING-1
Genes: EPCAM

## COMPOUND 5 [PMID: 40393772]
Genes: ESR1

## TYRPHOSTIN AG 1296
Genes: FLT3

## CLOPIDOGREL HYDROBROMIDE
Genes: P2RY12

## FAS LIGAND
Genes: FAS

## [ILE5]PTHRP-(1-36)
Genes: PTH2R

## CLX-0921
Genes: PPARG

## [(3-PH-PR6), HIS7,D-ALA11,D-PRO13,Ψ13-14),PHE14]BOMBESIN-(6-14)
Genes: GRPR

## URIDINE-5'-DIPHOSPHATE
Genes: GPR17, P2RY14, P2RY6

## OLEOYL-ESTRONE
Genes: GRM3, GRM2

## EXAMPLE 31 [WO2018183145]
Genes: GPR6

## ISATIN
The 2,3-diketo derivative of indole. (Chemical Entities of Biological Interest Ontology, CHEBI_27539)
Genes: NFE2L2

## COMPOUND 11J [PMID: 23021994]
Genes: SMG1, MTOR, PIK3CG, PIK3CA

## RESVERATROL 4'-METHYL ETHER
Genes: MGAM

## GAL-B2-C12
Genes: GALR1, GALR2

## PHENCYCLIDINE HYDROCHLORIDE
Genes: OPRM1

## [111IN,90Y]DOTA-TOC
Genes: SSTR3, SSTR5, SSTR2

## PYRIDINE
An azaarene comprising a benzene core in which one -CH group is replaced by a nitrogen atom. It is the parent compound of the class pyridines. (Chemical Entities of Biological Interest Ontology, CHEBI_16227)
Genes: TBXAS1

## BMS-986141
Genes: F2RL3

## THE-630
Genes: KIT

## OUABAIN OCTAHYDRATE
Genes: NR3C1

## ANTIPSYCHOTIC AGENT
Antipsychotic drugs are agents that control agitated psychotic behaviour, alleviate acute psychotic states, reduce psychotic symptoms, and exert a quieting effect. (Chemical Entities of Biological Interest Ontology, CHEBI_35476)
Genes: PRL, CYP2C9, CYP1A2

## TRIPELENNAMINE CITRATE
Genes: HRH1

## AMODIAQUINE
Genes: HNMT, CYP1B1, CYP1A1, G6PD

## ANTI-TAC 90 Y-HAT
Genes: IL2RA

## EDOTECARIN
Genes: TOP1

## GSK-2330811
Genes: OSM


Collection: DGIdb Drug Targets 2026
